Gene set: GOBP_PROTEIN_LIPID_COMPLEX_ASSEMBLY
Species: Homo sapiens
Database: MSigDB 2026.2.Hs, GO biological process
Description: protein-lipid complex assembly
Exact source: GO:0065005

Members (26):
- ABCA1 (ATP binding cassette subfamily A member 1)
- ABCA7 (ATP binding cassette subfamily A member 7)
- ACSL3 (acyl-CoA synthetase long chain family member 3)
- APOA1 (apolipoprotein A1)
- APOA2 (apolipoprotein A2)
- APOA4 (apolipoprotein A4)
- APOB (apolipoprotein B)
- APOC1 (apolipoprotein C1)
- APOC3 (apolipoprotein C3)
- APOE (apolipoprotein E)
- APOM (apolipoprotein M)
- BIN1 (bridging integrator 1)
- CIDEB (cell death inducing DFFA like effector b)
- DGAT1 (diacylglycerol O-acyltransferase 1)
- LCAT (lecithin-cholesterol acyltransferase)
- LPCAT3 (lysophosphatidylcholine acyltransferase 3)
- MFSD2A (MFSD2 lysolipid transporter A, lysophospholipid)
- MIR144 (microRNA 144)
- MTTP (microsomal triglyceride transfer protein)
- PRKACA (protein kinase cAMP-activated catalytic subunit alpha)
- PRKACB (protein kinase cAMP-activated catalytic subunit beta)
- PRKACG (protein kinase cAMP-activated catalytic subunit gamma)
- SNX9 (sorting nexin 9)
- SOAT1 (sterol O-acyltransferase 1)
- SOAT2 (sterol O-acyltransferase 2)
- ZDHHC8 (zDHHC palmitoyltransferase 8)
